Cell type: Lymphocyte, Intestine
Species: Mus musculus
Database: CellMarker 2.0
Cell Ontology: CL:0000542
Papers: Single-cell transcriptomes of the regenerating intestine reveal a revival stem cell. Nature 2019 (PMID 31019301)
Tissue: Intestine
Condition: normal

Marker genes (2):
- Cd3e (CD3 antigen, epsilon polypeptide): experiment (PMID 31019301)
- Cd3g (CD3 antigen, gamma polypeptide): experiment (PMID 31019301)
